Relations of Homo sapiens SPDYE4 in curated interaction databases, through Pathway Commons

SPDYE4 interacts with AATF (IntAct) [PMID 35016035]; ACTC1 (IntAct) [PMID 35016035]; AKAP8L (IntAct) [PMID 35016035]; ANLN (IntAct) [PMID 35016035]; APP (IntAct) [PMID 35016035]; BCORL1 (IntAct) [PMID 35016035]; BRD2 (IntAct) [PMID 35016035]; BRD3 (IntAct) [PMID 35016035]; BRD4 (IntAct/BioGRID) [PMID 35016035]; CCNB1 (IntAct) [PMID 35016035]; CDCA2 (IntAct) [PMID 35016035]; CDK1 (IntAct) [PMID 35016035]; CDK16 (IntAct) [PMID 35016035]; CDK2 (IntAct) [PMID 35016035]; CDK3 (IntAct/BioGRID) [PMID 32296183]; CDK5 (IntAct/BioGRID) [PMID 32296183, 35016035]; CDK9 (IntAct) [PMID 35016035]; CKS1B (IntAct/BioGRID) [PMID 32296183, 35016035]; CKS2 (IntAct) [PMID 35016035]; CNP (IntAct) [PMID 35016035]; CTSB (IntAct) [PMID 35016035]; DCXR (IntAct) [PMID 35016035]; DNAJA1 (IntAct) [PMID 35016035]; DNAJA3 (IntAct) [PMID 35016035]; DNMT1 (IntAct) [PMID 35016035].
SPDYE4 interacts with ERCC6L (IntAct) [PMID 35016035]; EXOSC2 (IntAct) [PMID 35016035]; GBA1 (IntAct) [PMID 35016035]; GCK (IntAct/BioGRID) [PMID 32296183]; GLA (IntAct) [PMID 35016035]; GMPS (IntAct) [PMID 35016035]; GPKOW (IntAct/BioGRID) [PMID 32296183]; HBS1L (IntAct) [PMID 35016035]; KDM4B (IntAct) [PMID 35016035]; MAGOHB (IntAct/BioGRID) [PMID 32296183]; MORC4 (IntAct) [PMID 35016035]; MRPL45 (IntAct) [PMID 35016035]; NDUFAF4 (IntAct) [PMID 35016035]; NTAQ1 (IntAct/BioGRID) [PMID 32296183]; NXF1 (IntAct) [PMID 35016035]; ORC6 (IntAct) [PMID 35016035]; PPIL1 (IntAct/BioGRID) [PMID 32296183]; PWP2 (IntAct) [PMID 35016035]; QARS1 (IntAct/BioGRID) [PMID 32296183]; QPCTL (IntAct) [PMID 35016035]; RAF1 (IntAct) [PMID 35016035]; RSU1 (IntAct) [PMID 35016035]; SKP1 (IntAct) [PMID 35016035]; SKP2 (IntAct) [PMID 35016035]; SLFN11 (IntAct) [PMID 35016035].
SPDYE4 interacts with STIP1 (IntAct) [PMID 35016035]; SUPT5H (IntAct) [PMID 35016035]; TAF1 (IntAct) [PMID 35016035]; TBC1D13 (IntAct/BioGRID) [PMID 32296183]; TYK2 (IntAct) [PMID 35016035]; USP2 (IntAct/BioGRID) [PMID 32296183]; USP7 (IntAct) [PMID 35016035]; WDR3 (IntAct) [PMID 35016035]; ZNF587B (IntAct) [PMID 35016035].